Organism: Candida dubliniensis CD36
Source: Gene Ontology annotations
Aspect: molecular function
Evidence codes: IEA electronic annotation

Genes annotated directly: enables, IEA (6):
CD36_11630, CD36_22530, DDC1, CD36_26130, RHO1, TEM1

GO term: signaling adaptor activity
The binding activity of a molecule that brings together two or more molecules in a signaling pathway, permitting those molecules to function in a coordinated way. Adaptor molecules themselves do not have catalytic activity.
Identifier: GO:0035591
Synonyms: signaling protein recruiting activity; signalling adaptor activity
Parent terms: is a protein-macromolecule adaptor activity
